PD169432
Homo sapiens, Probes & Drugs

Targets (19):
- PSMA1 (proteasome 20S subunit alpha 1): biochemical pActivity 8.11
- PSMA2 (proteasome 20S subunit alpha 2): biochemical pActivity 8.11
- PSMA3 (proteasome 20S subunit alpha 3): biochemical pActivity 8.11
- PSMA4 (proteasome 20S subunit alpha 4): biochemical pActivity 8.11
- PSMA5 (proteasome 20S subunit alpha 5): biochemical pActivity 8.11
- PSMA6 (proteasome 20S subunit alpha 6): biochemical pActivity 8.11
- PSMA7 (proteasome 20S subunit alpha 7): biochemical pActivity 8.11
- PSMA8 (proteasome 20S subunit alpha 8): biochemical pActivity 8.11
- PSMB1 (proteasome 20S subunit beta 1): biochemical pActivity 8.11
- PSMB10 (proteasome 20S subunit beta 10): biochemical pActivity 8.11
- PSMB11 (proteasome subunit beta 11): biochemical pActivity 8.11
- PSMB2 (proteasome 20S subunit beta 2): biochemical pActivity 8.11
- PSMB3 (proteasome 20S subunit beta 3): biochemical pActivity 8.11
- PSMB4 (proteasome 20S subunit beta 4): biochemical pActivity 8.11
- PSMB5 (proteasome 20S subunit beta 5): biochemical pActivity 8.11
- PSMB6 (proteasome 20S subunit beta 6): biochemical pActivity 8.11
- PSMB7 (proteasome 20S subunit beta 7): biochemical pActivity 8.11
- PSMB8 (proteasome 20S subunit beta 8): biochemical pActivity 8.11
- PSMB9 (proteasome 20S subunit beta 9): biochemical pActivity 8.11
